# response to hypoxia

Organism: Danio rerio
Source: ZFIN single-gene phenotypes, by affected structure or process
Aspect: biological process

Any process that results in a change in state or activity of a cell or an organism (in terms of movement, secretion, enzyme production, gene expression, etc.) as a result of a stimulus indicating lowered oxygen tension. Hypoxia, defined as a decline in O2 levels below normoxic levels of 20.8 - 20.95%, results in metabolic adaptation at both the cellular and organismal level.

Genes whose perturbation gives this phenotype (1):
- stmp1 (short transmembrane mitochondrial protein 1): (decreased process quality) WT + MO1-stmp1 ZDB-PUB-121030-2

Further genes annotated to more specific terms (2):
- polg (polymerase (DNA directed), gamma)
- polg2 (polymerase (DNA directed), gamma 2, accessory subunit)

Identifier: GO:0001666
Synonyms: response to hypoxic stress; response to lowered oxygen tension
Parent terms: is a response to stress; is a response to decreased oxygen levels
Child terms with annotated genes: cellular response to hypoxia (2)
